Organism: Mus musculus (genes given as human orthologs)
Source: Harmonizome dataset Allen Brain Atlas Adult Mouse Brain Tissue Gene Expression Profiles
Set type: tissue
Association: gene-tissue associations by differential expression of gene across tissues
Measurement: gene expression by in situ hybridization

High expression (623):
EPS15, VPS29, AKT3, PTP4A2, RGS14, LATS2, ATP6V1D, CAPZB, CNIH2, ZDHHC23, PYGO1, GSTO1, SPINK8, RCHY1, GNPTAB, GABRB3, GPM6A, LRRN2, SH3RF1, AGO1, TOMM34, NEUROD6, ITGA7, SLC36A2, ARHGEF26,
FYB2, ERN2, CADM2, CSTF2T, PHF20, NMT1, ARPC5, CCBE1, PAF1, TAOK1, GALNT17, CHST2, CERS1, DARS1, PPP1R9B, KLK8, SLC2A6, PRICKLE2, SCN8A, VPS35, FBXO34, GPT2, ACTR3, ARL15, ZNF277,
ARHGAP39, OSTM1, CAMTA2, SKIDA1, ARHGEF25, CTTN, FGF5, ISCA1, SLC1A1, SHISA6, OGFRL1, RSPO1, SLC9A2, IL1R1, PIK3R2, CPE, BRAF, BOK, MCUR1, PSMA1, KLHL27, SLC4A7, SEPTIN9, RNF182, ARPC2,
PGBD5, TGFB2, UBE2G2, TMOD2, FIBCD1, PKP2, NR4A3, SIPA1L3, PHF14, STIM2, KCNJ6, CDC42SE2, WASF1, ADCY9, ELK1, TLE1, NR3C2, GNAQ, PCDH20, PFN1, PARP1, ARF3, ACKR3, NAA35, OLFML2B,
PORCN, RNF167, ORAI2, PIBF1, GALNT18, LRP12, COTL1, ANXA11, MTMR1, SH3BP5, ZFC3H1, SSTR4, VAMP2, FAAH, EPHA7, AP3S1, DYRK2, HARBI1, RAD51, CPOX, NCOR1, CPT1C, MRPS33, MATN2, CNKSR2,
FER, RPL7, KIF1C, BMS1, CSNK2A1, CRMP1, ACAP2, RAB3IP, CLOCK, ASPHD2, LPL, FOXG1, MDM4, NSUN2, GRIN2A, DLAT, THPO, EPHA4, SGIP1, PRKAG2, U2AF2, HSPA2, SNX2, FGFR1OP2, DOCK4,
HNRNPL, SBF1, WDR12, FLAD1, SUPT6H, AHCYL2, CLSTN2, PDIA3, PSMB2, GABRA5, COMMD1, ZER1, PRRC1, TIMM29, CALHM5, NT5DC3, GSE1, BTBD9, ADGRB3, CDK14, MLF2, DHX33, IFNGR2, ISLR2, DNAH9,
NOCT, KSR1, FBXW11, CACNG8, KCNQ2, SLC35F5, EIF4G1, MINDY3, SEMA3E, ZNF706, EXOC6B, PLXNA1, UBE2K, ZMAT2, ARPC1A, KCTD13, CDH11, ZHX3, NBEA, FRMPD4, HINT3, IQGAP2, GPR161, TMEM9B, SUSD6,
PFKL, CHST11, PHYH, MARS2, ZBTB20, GGA1, QRICH1, RNF19A, RAB8B, PPM1E, GNG10, TMEM167B, TSPYL1, FOXRED2, COL20A1, PPP3CB, CPNE4, GNAO1, TMEM106B, BCL9, ERRFI1, LCT, FGF13, MGAT4A, ABI1,
BCL11A, AFF3, RB1, CSNK1A1, MRPL30, SEPHS1, EHD3, EIF3H, KIAA1191, HNRNPAB, SLC41A1, BORCS5, OTUD4, ASH1L, DUSP4, EPN2, CRISPLD1, FRY, MAP2K4, NSD3, CAMK1D, ZMYND11, TNRC6C, ST6GALNAC6, C11orf68,
P4HB, LRRC8D, NRP1, HTR3A, ABR, MFAP3, IYD, CRIM1, PTPRU, MMD2, NFIB, RAPGEF2, FYN, NCOR2, TADA1, TCF4, ZNF652, RNF114, COG5, ZNF286A, KCTD12, TBC1D10B, KIF3B, DSCAML1, BRD9,
RASL12, CCNG2, DLGAP1, RBM22, HUNK, PIP5K1B, CHIT1, TPM3, MRPS24, MRPL53, ARG2, ST6GALNAC2, RNASEK, CDC25B, MYL6, PPFIA3, TRIM32, IPO11, KBTBD7, MYO3A, ZNF182, PPP1CB, MRTFA, SMS, WDR26,
SRSF6, ABHD17C, PLEKHG5, TTC13, CZIB, FOXN2, CIDEA, EXOC4, ABHD6, DNASE1L2, CYB5R4, AKAP11, IPPK, KPNA3, RAB5C, JAGN1, PRDM15, ATP6V1A, MAS1, ACVR1, GMPPB, ATP13A3, MPST, BZW1, SIRAL2,
XPNPEP1, PTPRG, ADNP2, MRPL50, SOWAHA, ECHDC2, DHRS7B, MCU, WASHC3, DDN, LARGE1, GRK6, NGF, RNF10, PLAA, HIPK4, LCLAT1, CYCS, NDST1, DDHD2, NFKBIZ, GAPT, ALAS1, GRIA1, FAT4,
WDR1, UBE2E2, FRAT2, NSMCE3, RAPGEF5, ARL5B, HABP2, KBTBD2, MTX1, DSTN, EEF1A1, TOPORS, MED29, TOR2A, ELFN2, NCK2, SERPINA3, NARS2, NCKAP1, LZTR1, DTWD1, EFNA3, COPZ2, FBXW4, DGKG,
MAPK7, OTUB2, CSNK2A2, FRRS1L, FAM32A, CDK7, TMEM222, CHRD, TRIM33, QTRT1, PLPPR4, COMMD3, CRYL1, RPF2, RUNX2, TNFRSF25, WDR47, CERS6, RIMS4, FKBP8, ZBTB11, SNCA, TUT7, KLHL2, MICAL2,
RALGAPA1, MUS81, ANXA7, SET, RTP4, TMEM8B, RBM7, SEC61A1, KPNA4, CASC3, PPFIA2, DBNDD2, PAWR, SLC44A5, RAB5A, ARHGAP23, SPNS2, HPS6, THAP11, CS, ZEB2, GPD1, RTN4, FBXO11, BTBD3,
TBP, GRPEL2, RNFT2, ZRANB3, ACSL4, SASH1, CLVS2, ACSS1, FAM131A, UBE2Z, TAFA2, THBS4, TAB2, TCN2, TMEM59L, PCDHGA5, CD40, CHTF8, MRPL11, ADCY1, AK4, TM9SF3, CABIN1, DCC, RMC1,
SH3BGRL3, SF3B1, RAB39B, EGLN3, OCIAD2, KAT7, XTBD1, GTPBP1, NDUFAF3, CBL, RGS11, SMAD3, TFF1, ETF1, TUBD1, AMFR, GPATCH1, STARD13, NTF3, JPH1, RAB11FIP3, ATXN3, RNF128, NHSL1, HOMER2,
CTRB2, THOP1, RHOB, FOXK1, RAB6A, NRCAM, ARHGEF28, CRTC1, RMND5B, ZNF189, LY6E, RAP2B, ARFGEF3, RPS6KL1, GRIK4, FAM171A1, ZDHHC7, AAMP, KCNIP2, MED14, RAB24, PFAS, TBC1D13, TOR1A, C5orf34,
ZBTB16, ATP6V0A1, RECQL4, GABRA2, INSIG2, RNFT1, KLC1, SEMA6C, TRIT1, ESF1, ORC6, FABP3, PTGS2, TSC2, ZNF382, MMP14, TIPE3, SEL1L, MIMS2, DPP8, GPR12, SPATS2, CBLB, SEC23IP, NUP85,
CHCHD5, ADORA1, TCP11L2, SF3B5, CSNK1G3, POLE4, B4GALT6, MRPS18C, ICA1, NUP58, SKIC2, PIGH, CD109, ENTREP2, FOXN4, TRIM23, MED10, TENT4B, SLC39A6, DNAJC14, PLPP6, SMOC2, TRIAP1, IL16, SNRPA1,
SYNCRIP, SCHIP1, SERTM1, COG4, PLEKHA2, GOLGA2, LYPLA2, RWDD1, COQ8A, PCGF6, SDCBP, NSG2, MRPL41, MCL1, SLC24A2, CNIH3, ELK4, FUCA1, WARS2, H2BC4, MAT2B, PCDHGA4, GBP3, TTC19, CBR4,
ABI2, SNF8, PSMB5, CRLF1, SCFD1, CDC26, SLC25A22, PRR29, SLC25A53, LGI1, HSPA4, ATP1B1, DNAJB11, SH3GL1, CFP, MRPL38, KDM5B, AHDC1, PIP5K1A, HSH2D, ABL2, BLTP3B, SLC9A4, LRRTM1, KCTD4,
NUMBL, MYO5B, LRRC73, EML3, DGKE, SMAD4, MRPS17, IGF1R, PPP2CA, RPS6KB1, LIN7B, CAP2, CAB39, RNF2, ENOX1, CRLS1, RETREG2, RIC1, CNBP, COX7A2L, MTMR12, CD8A, ARHGAP12

Low expression (514):
BATF3, FNDC8, GLRA3, POLK, LY96, TIMP2, TACR3, SESN3, GRIA4, GMNC, CHML, LHX5, CALB2, NAT1, ARHGEF15, PLD1, DYNLT5, ZNF208, PRUNE2, VWA5B2, ITGA10, FHIT, IFT27, GPR153, CRYBG3,
CTNNA3, APOBEC3B, BBS10, VAT1L, BBS2, TGIF2LX, LIPE, CLEC12A, ISL1, MYOM2, ALMS1, OSER1, MMRN2, BTG4, MEI1, TIMM22, WHRN, BHMT2, PKP1, RNF152, CDH7, GTF2IRD1, ZNF516, NRG2, CD48,
TNFRSF8, SLC8A3, EFNA5, KLHL25, IL33R, PGAP1, TNRC6A, DTYMK, ECE2, GIPC2, RND1, GRID2, LPIN1, MICAL3, SHISAL2B, PABPC4L, DCAF12L2, CPA6, GABRG1, BRS3, MBD5, SHH, HOXB2, RFX1, HOXA3,
GPSM1, DSG3, XIAP, DLST, AGPAT2, RIMS2, UNC45B, CATSPER2, TAS2R46, TDRD6, SEPTIN14, CASKIN2, HUS1, UTS2, MCCC1, CACNA2D2, OR13J1, HAGHL, GAP43, SLC22A25, UGT1A4, LGR5, DNMBP, GPAA1, SOS2,
LFNG, KCNT1, FKBP6, CA8, CCNO, KBTBD11, MACROH2A2, AMY2B, MEST, RESP18, CITED1, HNF1A, RRM1, UBD, A3GALT2, MAP6, ADCYAP1, MAPK12, TTC39A, BTC, KRT26, TMEM160, GOLT1B, ENTPD2, SPATA20,
TSHZ2, ZMIZ1, GPX5, FAM219B, ZNRF1, PRKD3, PDE6D, HCRTR2, ANKRD60, POLR2C, NMUR2, HDDC3, ATP8B2, PRR5, CCDC83, TMC1, TMEM163, HCAR2, SH3BP5L, PTCHD1, CNTN5, RSAD1, XIRP1, EVL, ADCY10,
TARBP2, ITGB6, STIL, ANKRD34C, S1PR4, TMEM242, ZNF580, C14orf180, SPACA4, CUX2, SAMD4A, BTLA, FLYWCH2, RHBDF1, CCR2, ITGB3BP, ZNF385A, IER3, AKAP3, TAP1, MCOLN3, POLD1, COL16A1, FBRS, DNLZ,
GAL, SDR39U1, NOVA1, SPDL1, ALS2CL, SEPTIN10, PRDX2, PEAR1, CAPS2, RASA4, TRAF3IP3, TMEM120B, OR8I2, ADAMTS2, NTS, GMNN, HOXD10, AGBL3, ABHD8, CBLN3, PI4K2B, YDJC, ILDR1, DAPL1, RIT2,
FBXO3, SAXO1, TLR2, CA1, RET, HES5, SLC25A31, UBAP2, EPPIN-WFDC6, REC8, SMOC1, SMARCA2, BLVRA, ASF1A, CEP295NL, CNTFR, FIGLA, HAUS7, EPHA8, MARS1, ADGRE5, CDYL2, FABP12, GUSB, HSF4,
ESR2, MYO10, ACLY, HIP1R, FERMT3, CORO2A, PTH1R, CUL5, IL38, LOC100505478, FGD6, BRCA1, PLCXD2, YIF1A, RBM19, ADAMTS9, CCDC136, ANKRD11, NAP1L5, ALG14, JAM2, SEMA4G, CYP39A1, CHRM2, USP54,
IDO1, FAAP100, GSTCD, SOD1, HLX, CCL1, CHD6, ELMO1, NDUFS6, ANO2, GABRQ, SNAPC1, LY9, RBMS1, ATG2B, APC2, GRIP2, MTBP, ARRB1, SLC18A3, CAMK2D, CDC42EP3, PACC1, BRCA2, NPFFR2,
CBLN1, OR6F1, SDF2, FAM120A, UBQLNL, RCAN2, MRGPRE, KLHL36, RANGAP1, GRM8, NUDT15, ETV6, SCAPER, RXFP4, AKT1, FGF12, DENND2C, MSLN, CADM4, PITPNM3, PBX3, SLC12A3, OAS2, SPP1, IRGC,
CLCN5, KAZN, ADISSP, ERICH6, MCF2, TSPAN4, NHERF2, LDHD, TNNI3K, SLC8B1, TBC1D4, HOXB13, DDHD1, MFAP5, FDX1, PODXL2, CREBRF, LOC81691, MRGPRD, SEPTIN1, RDH12, CDX2, GNAT3, GPR141, DMAC2,
ADSS1, ACSF3, SLC47A1, RLBP1, APP, LGMN, ACSM2A, GPR6, PIGZ, LOX, CMTM4, TFCP2, PLK4, LSM12, OGFOD3, CCL4, SLC16A5, PTF1A, PNMT, SLC30A9, ST3GAL1, ESYT3, SPATA22, TMEM11, DSCAM,
MRM3, NYNRIN, GPR61, CAMP, RBM4B, VPS37A, NKG7, HHAT, SPTLC2, ARHGEF12, FGF23, P2RY2, PCDH11X, SRD5A2, SELENON, ACAP1, PLIN2, PAGR1, RIMS3, MZF1, CD200R1, CSTF2, SACK1H, GALNT12, RTL8B,
ART1, ADAMTS5, RAB22A, NEK3, RIPOR3, IFNAR1, IGSF1, EHF, SPMAP2L, NPHS2, C1D, GJA3, SCRIB, MYH14, TAFAZZIN, GLB1L, MIB2, SCN9A, CFAP263, LIMK2, CER1, TMEM145, GABRA3, MYBL1, ARSA,
DDRGK1, APBB3, SSPOP, TMC6, MLXIPL, SERPINB7, HOXC6, UGT2B17, GGN, KAT2B, MYOT, TAS2R41, CDC25A, GFOD2, PEBP4, WDR11, SEC61G, TKT, BRSK1, PPP1R16A, HOXA4, EIF4EBP3, CDKN1A, MAB21L1, DCT,
PNLIP, RAPSN, ITIH3, FTCD, DHRS3, CNGB3, NR1I3, ICAM1, FUCA2, KCTD19, C5AR2, IHH, EOGT, SLC4A3, HHATL, SGSM1, ALKBH4, ANKS4B, NLRP2, OAT, BCAP31, BARHL2, PCSK7, GALR1, PAQR4,
EAF1, KCNA5, CSDC2, LY6G5C, GJD3, PSMA8, PILRA, TEX26, VWA8, RAB9A, CNN1, MINAR1, GLIPR1L2, CRISP2, IGFBPL1, PCTP, CRHR1, SERPINA11, MARVELD2, VAV1, SYPL1, TTLL1, GMDS, PRMT1, CORO6,
IQCF1, VWA1, SCNN1G, FAM184A, TNNT2, GHRL, ABTB1, SLC24A1, P2RX6, TRPM2, ZNF384, BMX, TMEM64, ANKRD6, SLC45A2, PHACTR4, SCYL1, FGFRL1, S1PR2, ZNF23, IRX2, ATG4A, IGDCC4, PRPH2, OGFOD2,
ECE1, MLANA, TSHZ1, S1PR3, MSL1, ADGRG2, PRKACB, GRK5, LCN2, LHFPL6, LPAR3, SKAP1, BARD1, GPANK1

Gene set: Field CA2, stratum lacunosum-moleculare
